# pyrimidine nucleotide-sugar transmembrane transport

Organism: Drosophila melanogaster
Source: Gene Ontology annotations
Aspect: biological process
Evidence codes: IEA electronic annotation

The process in which a pyrimidine nucleotide-sugar is transported across a membrane. Pyrimidine nucleotide-sugars are pyrimidine nucleotides in glycosidic linkage with a monosaccharide or monosaccharide derivative.

Genes annotated directly (2):
- Ugalt (UDP-galactose transporter): involved in, IEA
- senju (senju): involved in, IEA

Further genes annotated to more specific terms (5):
- CG14971 (uncharacterized protein)
- CG14511 (uncharacterized protein)
- frc (fringe connection)
- meigo (medial glomeruli)
- Efr (ER GDP-fucose transporter)

Identifier: GO:0090481
Synonyms: pyrimidine nucleotide-sugar membrane transport
Parent terms: is a nucleotide-sugar transmembrane transport
Child terms with annotated genes: UDP-glucose transmembrane transport (3); UDP-glucuronate transmembrane transport (1); UDP-N-acetylgalactosamine transmembrane transport (2); UDP-xylose transmembrane transport (3); UDP-galactose transmembrane transport (4); UDP-N-acetylglucosamine transmembrane transport (3)
